Compound: levamisole
Species: Homo sapiens
Database: DSigDB
Evidence: text mining of abstracts

Genes named with it (41):
- ACHE (acetylcholinesterase (Yt blood group)): PMID 21701544, 22051349, 21145367, 21750262, 20444591
- ATP8A2 (ATPase phospholipid transporting 8A2): PMID 20952684, 21289095, 23414231, 22698754, 23891792
- CASP3 (caspase 3): PMID 23099053, 21799183, 20860474, 21887334, 23392134
- CD40 (CD40 molecule): PMID 23095866, 20022123, 23032163, 22293534, 23867288, 24942994
- CD83 (CD83 molecule): PMID 23095866, 23032163, 22293534, 23867288, 24942994, 20979910
- CD86 (CD86 molecule): PMID 20487643, 23095866, 23032163, 22293534, 22863756, 22884074
- CDH2 (cadherin 2): PMID 22606350, 20142489, 22768227, 24776760, 23588236, 22135309
- CDH5 (cadherin 5): PMID 23821192, 21660952, 22606350, 21173154, 21444752, 21549192
- CDT1 (chromatin licensing and DNA replication factor 1): PMID 24533293, 22638869, 25057457, 25057457, 21561400, 21561400
- CLDN2 (claudin 2): PMID 23470164, 20142489, 21862644, 20717932, 20479715, 20479715
- CLDN3 (claudin 3): PMID 20732676, 22703783, 21799183, 23345400, 20479715, 20479715
- CLDN4 (claudin 4): PMID 21541062, 23608635, 23470164, 25019507, 22135309, 23345400
- CLDN5 (claudin 5): PMID 19438816, 23069717, 22310643, 23579598, 21412815, 23001217
- CLDN7 (claudin 7): PMID 21862644, 20717932, 22814287, 22703783, 22030598, 22030598
- DECR1 (2,4-dienoyl-CoA reductase 1): PMID 24487388, 22001227, 21414312, 21474567, 23437353, 23891792
- F9 (coagulation factor IX): PMID 24977751, 20142489, 20705928, 22085704, 24028293
- GJA1 (gap junction protein alpha 1): PMID 24940027, 24940027, 21907798, 21907798, 22561459, 22561459
- ICAM1 (intercellular adhesion molecule 1): PMID 21262518, 20979910, 24910902, 23392134, 23392134, 23392134
- IL10 (interleukin 10): PMID 22293534, 21303433, 21858117, 24106399, 23921342, 23949641
- IL27 (interleukin 27): PMID 19577259, 20639773, 22777616, 24859295, 24997475, 21479174
- IL4 (interleukin 4): PMID 21560314, 20095802, 22752699, 19887103, 20639773, 23298196
- IL6 (interleukin 6): PMID 23455449, 23712737, 20546871, 20022123, 23079570, 23079570
- INS (insulin): PMID 21745138, 20823669, 23038730, 22070984, 20044781, 20800631
- IRF6 (interferon regulatory factor 6): PMID 24487388, 22701728, 22728353, 24707869, 23844252, 22362386
- LDHA (lactate dehydrogenase A): PMID 22125296, 20823669, 22237593, 20849953, 20849953, 21887334
- LNPEP (leucyl and cystinyl aminopeptidase): PMID 21889548, 22333187, 22703783, 23867288, 24942994, 23994113
- MAPK3 (mitogen-activated protein kinase 3): PMID 22452662, 22452662, 23345400, 24458982, 24886454
- MMP9 (matrix metallopeptidase 9): PMID 23079570, 20717932, 20717932, 23581594, 23581594, 24667088
- MPO (myeloperoxidase): PMID 20237827, 24809006, 21441945, 21744424, 22416180, 24276086
- MYLK (myosin light chain kinase): PMID 23860583, 24586321, 24509232, 22777616, 22135309, 23583294
- OCLN (occludin): PMID 21610431, 22327977, 20539179, 20539179, 23257956, 20732676
- OPTN (optineurin): PMID 25098981, 25098981, 23662144, 20022123, 22134728, 23557734
- POLD4 (DNA polymerase delta 4, accessory subunit): PMID 22219652, 22452662, 23884081, 22012329, 23740517
- POTEF (POTE ankyrin domain family member F): PMID 22406408, 23821192, 23608635, 20044781, 20044781, 19577259
- RAC1 (Rac family small GTPase 1): PMID 22690113, 20945370, 23307871, 22085704, 21414312
- RHO (rhodopsin): PMID 21112628, 24940027, 21780924, 22690113, 22553745, 22219652
- TAOK1 (TAO kinase 1): PMID 22511240, 23860583, 23032163, 22310643, 21414312
- TJP1 (tight junction protein 1): PMID 22327977, 23830909, 23830909, 19438816, 22406408, 23821192
- TLR4 (toll like receptor 4): PMID 22768227, 22768227, 20374005, 20374005, 22728353, 21092115
- TNF (tumor necrosis factor): PMID 20453760, 21610431, 24977751, 23712737, 22207286, 23095866
- VEGFA (vascular endothelial growth factor A): PMID 21208251, 23712737, 23024819, 21128742, 22491414, 20590386
